Organism: Caenorhabditis elegans
Source: Alliance of Genome Resources curated wild-type expression

Genes expressed here (4):
- ceh-13 (Homeobox protein ceh-13): (Nematoda Life Stage, immunohistochemistry) PMID:10068646; (Nematoda Life Stage, immunohistochemistry) PMID:9334268
- egl-18 (Putative transcription factor egl-18): (Nematoda Life Stage, in situ reporter) PMID:11532911
- elt-6 (Transcription factor elt-6): (Nematoda Life Stage, in situ reporter) PMID:11532911
- ten-1 (EGF-like domain-containing protein;Teneurin-1;Tox-GHH domain-containing protein): (Nematoda Life Stage, in situ reporter) PMID:15936327

Structure: ABplapa
embryonic cell
Identifier: WBbt:0005879
Parent terms: is a embryonic cell
